# RNA polymerase II CTD heptapeptide repeat S2 kinase activity

Organism: Candida albicans SC5314
Source: Gene Ontology annotations
Aspect: molecular function
Evidence codes: IEA electronic annotation

Catalysis of the reaction: ATP + RNA polymerase II large subunit CTD heptapeptide repeat (consensus YSPTSPS) = ADP + H+ + RNA polymerase II large subunit phosphoserine (position 2).

Genes annotated directly (1):
- CAALFM_C302260CA (cyclin-dependent serine/threonine protein kinase): enables, IEA

Identifier: GO:0140834
Synonyms: RNA polymerase II C-terminal domain S2 kinase activity
Parent terms: is a RNA polymerase II CTD heptapeptide repeat kinase activity
